Cell type: Effector CD8 T cell, Blood
Species: Homo sapiens
Database: CellMarker 2.0
Papers: Single-cell immune profiling reveals functional diversity of T cells in tuberculous pleural effusion. The Journal of experimental medicine 2022 (PMID 35061012)
Tissue: Blood
Condition: normal

Marker genes (10):
- CCL5 (C-C motif chemokine ligand 5): experiment (PMID 35061012)
- GZMH (granzyme H): experiment (PMID 35061012)
- CX3CR1 (C-X3-C motif chemokine receptor 1): experiment (PMID 35061012)
- GZMB (granzyme B): experiment (PMID 35061012)
- GZMK (granzyme K): experiment (PMID 35061012)
- FGFBP2 (fibroblast growth factor binding protein 2): experiment (PMID 35061012)
- ZEB2 (zinc finger E-box binding homeobox 2): experiment (PMID 35061012)
- GZMA (granzyme A): experiment (PMID 35061012)
- NKG7 (natural killer cell granule protein 7): experiment (PMID 35061012)
- HLA-DRs: experiment (PMID 35061012)
